Organism: Sus scrofa
Source: Gene Ontology annotations
Aspect: biological process
Evidence codes: IEA electronic annotation

Genes annotated directly (2):
- IL12B (interleukin 12B): involved in, IEA
- PDP2 (pyruvate dehydrogenase phosphatase catalytic subunit 2): involved in, IEA

Further genes annotated to more specific terms (24):
- TBK1 (TANK binding kinase 1)
- IL6R (interleukin 6 receptor)
- KMT2A (lysine methyltransferase 2A)
- IL6 (interleukin 6)
- ICOS (inducible T cell costimulator)
- STAT3 (signal transducer and activator of transcription 3)
- SLAMF6 (SLAM family member 6)
- TMEM98 (transmembrane protein 98)
- ASCL2 (achaete-scute family bHLH transcription factor 2)
- IL21 (interleukin 21)
- GATA3 (GATA binding protein 3)
- MEN1 (menin 1)
- MTOR (mechanistic target of rapamycin kinase)
- PIK3R1 (phosphoinositide-3-kinase regulatory subunit 1)
- SPN (sialophorin)
- LY9 (lymphocyte antigen 9)
- SEMA4A (semaphorin 4A)
- ENTPD7 (ectonucleoside triphosphate diphosphohydrolase 7)
- BATF (basic leucine zipper ATF-like transcription factor)
- TBX21 (T-box transcription factor 21)
- GPR183 (G protein-coupled receptor 183)
- IRF4 (interferon regulatory factor 4)
- IL10 (interleukin 10)
- NFKBIZ (NFKB inhibitor zeta)

GO term: T-helper cell differentiation
The process in which a relatively unspecialized thymocyte acquires specialized features of a T-helper cell.
Identifier: GO:0042093
Synonyms: helper T cell differentiation
Parent terms: is a CD4-positive, alpha-beta T cell differentiation
Child terms with annotated genes: T-helper cell lineage commitment (10); T-helper 1 cell differentiation (7); T-helper 2 cell differentiation (4); T follicular helper cell differentiation (6); T-helper 17 cell differentiation (9)
